TG(22:0/20:1(11Z)/20:5(5Z,8Z,11Z,14Z,17Z))
Homo sapiens, Harmonizome dataset HMDB Metabolites of Enzymes

Link: http://www.hmdb.ca/metabolites/HMDB46552
Set type: metabolite
Association: protein-metabolite associations by manual literature curation
Measurement: association by literature curation

Genes (34):
LIPA LIPG P4HB DGAT2 CD36 LIPF PNPLA4 CPT2 CES1 CEL MTTP PNLIPRP2 APOA1 SLC27A1 CPT1A PLB1 PNLIPRP1 LIPE CPT1B APOA5 APOA4 PNPLA3 MOGAT1 CETP APOC3
APOB MOGAT2 DGAT1 APOE MOGAT3 LPL PNLIP MGLL LIPC
